Lung_not_cancer_Woodruff05_123genes
Homo sapiens, GeneSigDB

SuppTable 1: Statistically significant gene expression differences between smokers and healthy nonsmoking control subjects with 123 probe sets representing 103 named genes and 7 unnamed genes 

Tissue: Lung not cancer
Study organism: Human
Platform: affy_U133A_2
Source paper: PMID 16166618, SuppTable11

Genes (84):
AC009093.1, ADGRE1, ARHGAP24, ASRGL1, ATP6V0D2, BASP1, BCAT1, BCL2L11, CADPS2, CAMP, CCL2, CCL20, CCR5, CD69, CELSR1, CFB, CHKA, CLEC5A, CLN8, CSTB, CXADR, CYGB, CYP1B1, DAB2, DANCR,
DNAJC5B, DNASE2B, ENPP5, EPB41L5, FAM20C, FCN1, FGR, FLT1, GATM, GBP2, GCLC, GSR, HSD11B1, IGF1, ITGAX, ITIH5, ITSN1, KCNJ5, MMP12, MREG, MYOZ1, NFIA, NONO, NPM1, NR4A2,
OASL, PDE4B, PDGFD, PIM1, PIR, PLA2G7, PLEKHB1, PRXL2A, RAB11FIP5, RGS2, RND3, RPS17, RPS6KA2, SDC2, SECTM1, SELPLG, SLC19A3, SLC26A11, SLC39A11, SLC7A11, SPOCD1, SPP1, TDRD6, TDRD9, TEX14,
TGFBR1, THBS1, TMEM273, TNS1, TPBG, TRAPPC2L, TREM2, VGLL3, WWTR1
